# Gm26205

Organism: Mus musculus
Source: miEAA, NPInter mature

microRNAs (4):
mmu-miR-291a-3p mmu-miR-1949 mmu-miR-295-3p mmu-miR-6240
